# CVT-6275

Organism: Homo sapiens
Source: Probes & Drugs

Targets (4):
- ADORA3 (adenosine A3 receptor): cellular pActivity 6.84
- ADORA1 (adenosine A1 receptor): cellular pActivity 6.78
- ADORA2A (adenosine A2a receptor): cellular pActivity 6.4
- ADORA2B (adenosine A2b receptor): cellular pActivity 7.85
